# Positive Regulation of Kinase Activity (GO:0033674)

Organism: Homo sapiens
Source: Enrichr library GO Biological Process 2026
Set type: genes annotated to a Gene Ontology biological process
Resource: http://www.geneontology.org/

Genes (32):
ADCYAP1, RASSF2, RAPGEF2, DDR2, MMD2, CACUL1, DSTYK, LAT, EREG, TIGAR, MAP2K3, GAS6, TAB2, PIK3CA, AGAP2, ALS2, EEF1A2, CIMAP3, PTPRC, RAP1A, MRNIP, LCP2, MTOR, TRAF4, SNX9,
ZNF622, LMO4, CDKN1A, ZNF16, JTB, PTK2B, MMD
